Organism: Rattus norvegicus
Source: Rat Genome Database disease ontology annotations
Evidence codes: ISO sequence orthology; ISS sequence or structural similarity

Genes annotated directly (3):
- Chm (CHM Rab escort protein): ISO from CTD; ISO from OMIM; ISO from ClinVar PMID:10420196; 1 more
- Prph2 (peripherin 2): ISO from ClinVar PMID:11139241
- Topors (TOP1 binding arginine/serine rich protein, E3 ubiquitin ligase): ISO from ClinVar PMID:25741868

Disease: Choroideremia
An X chromosome-linked abnormality characterized by atrophy of the choroid and degeneration of the retinal pigment epithelium causing night blindness.
Identifier: DOID:9821
Synonyms: CHM; choroideremias; progressive choroidal atrophy; progressive tapetochoroidal dystrophies; progressive tapetochoroidal dystrophy; TCD
Parent terms: is a X-linked monogenic disease; is a choroid disease; is a retinal degeneration; is a Hereditary Eye Diseases
